GO term: cellular response to hormone stimulus
Species: Macaca mulatta
Database: Gene Ontology annotations
Description: Any process that results in a change in state or activity of a cell (in terms of movement, secretion, enzyme production, gene expression, etc.) as a result of a hormone stimulus.
Identifier: GO:0032870
Parent terms: is a response to hormone; is a cellular response to chemical stimulus; is a cellular response to endogenous stimulus
Child terms with annotated genes: hormone-mediated signaling pathway (97); cellular response to leptin stimulus (11); cellular response to gonadotropin stimulus (9); cellular response to parathyroid hormone stimulus (2); cellular response to peptide hormone stimulus (157); cellular response to prostaglandin stimulus (14); cellular response to steroid hormone stimulus (74); cellular response to estrogen stimulus (14); cellular response to jasmonic acid stimulus (2); cellular response to thyroid hormone stimulus (8)
Aspect: biological process
Evidence codes: IBA biological aspect of ancestor; IEA electronic annotation

Genes annotated directly: involved in, IEA (14):
ADRA2A CACNA1H CRHR1 CYP11B1 CYP11B2 GHR INPP5K LHCGR SLIT2 SLIT3 SOCS2 STAT3 STAT5B UCP1

Genes annotated directly: involved in, IBA (24):
- NCOA2 (nuclear receptor coactivator 2)
- CCKAR (cholecystokinin A receptor)
- NCOA3 (nuclear receptor coactivator 3)
- OXTR (oxytocin receptor)
- AVPR1A (arginine vasopressin receptor 1A)
- RAMP2 (receptor activity modifying protein 2)
- NCOA1 (nuclear receptor coactivator 1)
- GPR22 (G protein-coupled receptor 22)
- F7GAL1
- AVPR1B (arginine vasopressin receptor 1B)
- RAMP3 (receptor activity modifying protein 3)
- GNRHR (gonadotropin releasing hormone receptor)
- RAMP1 (receptor activity modifying protein 1)
- PROKR1 (prokineticin receptor 1)
- HCRTR2 (hypocretin receptor 2)
- HCRTR1 (hypocretin receptor 1)
- QRFPR (pyroglutamylated RFamide peptide receptor)
- PRLHR (prolactin releasing hormone receptor)
- AVPR2 (arginine vasopressin receptor 2)
- GPR150 (G protein-coupled receptor 150)
- GNRHR2 (gonadotropin releasing hormone receptor 2)
- PROKR2 (prokineticin receptor 2)
- NPFFR2 (neuropeptide FF receptor 2)
- NPY2R (neuropeptide Y receptor Y2)

Further genes annotated to more specific terms (286):
A0A1D5R147, A0A5F8AE49, A1BG, ABHD2, ACE, ACTN2, ACTN4, ADCY1, ADCY2, ADCY4, ADCY5, ADCY6, ADCY7, ADIPOQ, ADIPOR1, ADIPOR2, ADTRP, AGRP, AGT, AGTR1, AGTR2, AGTRAP, AHCYL1, AKAP8, AKR1C1,
AKT1, AKT2, AKT3, ANKRD13C, ANXA1, APC, APPL1, APPL2, AR, ARID5A, ASIP, ATP1A1, ATP1A2, ATP1A4, BBS2, BBS4, BCAR3, BCAS3, BGLAP, BRD8, C1H1orf116, C2CD5, CA2, CALCOCO1, CAMK2A,
CAPN10, CASP9, CAV2, CCDC62, CCL19, CCL21, CCR7, CDK12, CLDN18, CPEB2, CRHBP, CRHR2, CSH2, CSH3, CSH4, CST11, CTSB, CTSH, CTSL, CTSS, CYP11A1, DDX17, DDX5, DENND4C, DNAI1,
EDN1, EDNRA, ENPP1, EPRS1, ESR1, ESR2, ESRRA, ESRRB, ESRRG, F7B371, FER, FOXC2, FOXO1, FOXO4, FSHR, GCG, GCGR, GH1, GHSR, GHV, GLP1R, GLP2R, GNAQ, GOT1, GPER1,
GPLD1, GPR173, GRB10, GRB14, GRB2, GSK3B, HDAC9, HNRNPU, HRAS, IGF1, IGF1R, IGF2, INHBB, INS, INSIG1, INSIG2, INSR, INSRR, IRS1, IRS2, IRS4, JAK1, JAK2, JAK3, KAT2B,
KDM3A, KDM4C, KLF9, LATS1, LATS2, LEP, LEPR, LGR6, LOC114669853, LOC710798, LOC711440, LOC718474, LOC722315, LPIN1, LPIN2, LPIN3, MAPK1, MAPK3, MAPKAP1, MAS1, MED1, MEF2C, MKKS, MTCL2, MTOR,
NDEL1, NEDD4, NEUROD1, NFKB1, NKX3-1, NOTCH1, NR1D1, NR1D2, NR1H3, NR2E3, NR3C1, NR3C2, NR4A1, NR4A2, NR4A3, NR5A1, NR5A2, NSMF, OR51E2, OSTN, OTOP1, PADI2, PAQR7, PAQR8, PARK7,
PARP1, PAX8, PCK1, PCK2, PCSK9, PDK2, PDK4, PDPK1, PELP1, PGR, PHB1, PID1, PIK3CA, PIK3R1, PIK3R2, PIK3R3, PKLR, PLA2G2A, POU4F2, PPARA, PPARD, PPARG, PPARGC1B, PRKAA2, PRKACA,
PRKAR1A, PRKAR1B, PRKCD, PRKCI, PRKCZ, PRKDC, PRL, PRLR, PTF1A, PTGDR, PTGER2, PTGER4, PTGFR, RAB31, RAF1, RARA, RARB, RARG, RARRES2, RB1, RDX, RELA, REST, RHOQ, RHOXF1,
RWDD1, RXFP1, RXFP2, RXRA, RXRB, RXRG, SAFB, SERPINB9, SFR1, SFRP1, SHC1, SIRT1, SLC27A1, SLC27A4, SLC2A4, SLC30A10, SLC39A14, SLC5A5, SNW1, SOCS7, SOS1, SOS2, SOST, SRC, SST,
SSTR1, SSTR2, SSTR3, SSTR4, SSTR5, STAT5A, STAT6, STXBP4, SYAP1, TBC1D4, TFAP4, TFPI, THRA, THRB, TMF1, TNFSF4, TRH, TRIB3, TRIM24, TRIP4, TSHR, TYK2, UBE3A, UBR5, UGCG,
URI1, USF1, VDR, VPS54, WBP2, WT1, ZDHHC7, ZFP36, ZFP36L1, ZFP36L2, ZMIZ1
